Organism: Caenorhabditis elegans
Source: Gene Ontology annotations
Aspect: biological process
Evidence codes: IDA direct assay

Genes annotated directly (2):
- ser-6 (G-protein coupled receptors family 1 profile domain-containing protein): involved in, IDA PMID:22124329
- octr-1 (G-protein coupled receptors family 1 profile domain-containing protein): involved in, IDA PMID:22124329

GO term: octopamine signaling pathway
The series of molecular signals generated as a consequence of octopamine binding to a cell surface receptor.
Identifier: GO:0071927
Synonyms: octopamine signalling pathway
Parent terms: is a octopamine or tyramine signaling pathway
